# insulin-like growth factor I binding (GO:0031994)

Organism: Danio rerio
Source: FishEnrichr library GO Molecular Function 2018
Set type: genes annotated to a Gene Ontology molecular function

Genes (9):
- igfbp1a (insulin like growth factor binding protein 1a)
- igfbp1b (insulin like growth factor binding protein 1b)
- igfbp2a (insulin like growth factor binding protein 2a)
- igfbp2b (insulin like growth factor binding protein 2b)
- igfbp3 (insulin like growth factor binding protein 3)
- igfbp5a (insulin like growth factor binding protein 5a)
- igfbp5b (insulin like growth factor binding protein 5b)
- igfbp6a (insulin like growth factor binding protein 6a)
- igfbp6b (insulin like growth factor binding protein 6b)
